17910759-TableS5
Homo sapiens, Harmonizome dataset GeneSigDB Published Gene Signatures

Study: PMID:17910759
Link: http://genesigdb.org/genesigdb/signaturedetail.jsp?signatureId=17910759-TableS5
Set type: PubMedID
Association: gene-PubMedID associations by PubMedID of publication reporting gene signature
Measurement: association by data aggregation

Genes (2513):
DSEL, DPYSL3, SNX9, SMCHD1, TFAP2A, PRTFDC1, SDHAP1, SPARC, RRAS, FOLR1, GTF3C5, AIF1L, FAP, OSCAR, DUSP1, PITPNC1, TTC13, ALDH3A2, EGFR, CALD1, ITGB4, IFIT5, EPN1, MIDN, EDEM2,
H2BC4, DDIT4, ZRANB2, ZMYM4, TPP2, GID8, CTDSP1, INSIG2, SERINC3, NFIX, GSTM3, C6orf62, PARP12, ST3GAL4, UQCRH, SRSF7, RPS6KA2, MOCOS, SPRR1B, BLOC1S6, RAMP1, LAPTM4A, THOC3, RRP7A, GOLGA3,
EFNA1, MTMR6, LAMC2, NINJ2, DCTN3, ALDH1B1, FAM156A, FAR1, DNAJB4, NUCKS1, COL12A1, LGALS7B, LUC7L2, KRT13, CAST, MYO15B, CD44, KIF1B, VGLL4, SLC38A3, ORC5, CYP4Z2P, GPM6B, S100A4, PPL,
DMXL2, SPDEF, PXDC1, IER5L, CFHR4, STK24, PPIAL4C, DDX10, GNPNAT1, THOC1, MRPL10, TMEM54, CST6, TEX2, AMOTL2, STT3B, PAQR7, NOL3, HSD17B4, PPM1D, BNIP3P1, ACVR1, CASP3, EBF4, JMJD1C,
GSTA4, ZC3H11A, NT5C3B, GEM, NREP, ADM, TNK2, HIBCH, FHIP2A, NFXL1, ANGPT1, HOPX, RGS5, GSDMB, BCAR1, HEATR1, AK9, WIPF1, SS18, DEPDC1B, THBS4, NBPF10, PCGF6, HOXB7, DDX3X,
GJB1, CAMSAP2, CUEDC2, TSPAN32, RPS24, SLC2A1, ANXA8L1, SCGB1D2, TPPP3, HSD3B7, CTAG1B, SPTLC2, TACC2, MAP7D3, POLR3E, LNX2, EXOC1, LY6D, TRIP10, GADD45B, HDIP1, NUP50, LPXN, SEMA5A, SPOCK1,
COL4A2, A4GNT, MAPRE2, ORAI3, MARF1, GLMN, FIGNL1, MAGEA2B, CLEC3A, KRT33A, SLC35A3, APLP2, UFM1, ACADM, PTBP2, COCH, OAS3, GTPBP2, SEC63, GNS, PGM3, MRFAP1, DKK3, PLN, PPP1R13B,
GPC4, RAI14, DOK7, MMP2, PRSS21, NUTF2, RAB31, PYGB, EIF4G3, SDHAF3, RRAGD, RCC1, DNMT3A, USP33, GOLGA6L2, PPIB, ARPC1B, SNHG12, CASP8AP2, ST6GALNAC4, ABHD15, MTR, LLGL2, RAB3IL1, CDC5L,
CMBL, TERF1, GALE, REV1, PLPP1, MYBPC1, NFIA, FMO2, SRSF10, SPON2, CREBBP, PILRB, UBE3C, RNF115, SEPTIN7, SOX10, B3GNT4, CSF1R, TMEM123, GOLGA8A, SCGB3A1, SHCBP1, PRRX2, SAC3D1, C18ORF21,
BNC2, MFN1, HHIP, CLDN7, CDK5RAP3, PLOD2, NUP43, CCDC71, TXNRD1, ITM2B, ATOSA, TSPAN31, ACAA1, HTRA3, PGR, NAA38, TMEM132A, PIK3C3, SLC16A9, DDX60L, AGT, IMMP1L, EPC1, WDR18, COA3,
PHIP, ADAMTS2, B4GALT1, MTMR2, CHST1, MTSS1, RBBP6, SMARCA5, COL4A1, UQCRC1, MEF2C, REXO2, INTS6, PXN, NAB1, RHOT2, MGST2, POT1, ZC3H4, MBOAT1, CGN, C1orf116, DONSON, TP53BP2, RANBP2,
RPS17P5, COQ4, COPS6, SLC11A2, TTYH3, SSBP4, KCNS3, CPXM2, RBKS, S100P, SMG1, COL8A1, CREB3L4, KDM3A, HPF1, POGLUT3, GLS, PIP, ISLR, PSMG3, ZNF765, FPGS, DIXDC1, EP300, FUT3,
PPP2R5A, SERINC2, EMP1, RAD23B, TST, ETAA1, RGCC, ZNF302, GLIPR1, PSMD13, DDR1, PSMC6, FAM114A1, IGFBP6, PRXL2C, RADIL, POLDIP2, SOX4, MUCL1, TPM4, PYGL, ERCC5, PRKCI, TGFBI, SCCPDH,
HSFX2, SSU72, TMEM165, IGLON5, ITGB6, RND1, BBOX1, ANXA4, MDH1, MMP23B, MRPL38, PTCHD1, SNHG32, LAMA5, DACH1, UBL3, ELF5, ZNF626, TBL1XR1, SOCS5, WDR41, MEX3C, ZMYND8, SERPINA3, ZNF518A,
ZMYM2, TIMP3, POLR1E, POLR2L, FMOD, MPZL3, RPL32, AK1, AK4, ITPR2, CHD7, CMTM6, PLIN2, CAPZB, CDH11, PRSS23, GCA, AIMP2, GTF2H5, GTF2F2, PSMD9, NPRL2, EED, TRAF5, A2ML1,
P4HA2, BAG1, MUC1, MRPL53, CCDC127, RPS23, PNPO, BNIP3L, RABGAP1, LPAR1, HOOK1, SNORA64, HAMP, LAMB3, KRT23, PGRMC2, PGAP3, CYB5D2, CHST8, PSMA7, PHF6, EEIG1, MIF, RABAC1, ZNF525,
ELP2, SLFN5, ZNF462, LAMA4, HNRNPA2B1, TMX3, COL8A2, CARHSP1, TAF10, F12, RDH13, CRISPLD2, BCS1L, LRRC40, ACTR6, OCEL1, WWC1, THUMPD2, CKB, LGALS3BP, NUMA1, FCGR2B, SEC14L2, PLEKHG4B, ZNF264,
EIF4B, FASTKD1, TANC1, AGPAT5, CALU, FEZ2, DACH2, CCDC66, RBM5, SGO1, MICALL1, MZT2A, IFI6, PTOV1, DCAF10, PALLD, SUPT7L, IGFBP4, GALK1, NFYB, VPS37B, PABIR2, RNF169, HMG20A, METTL15,
PHF5A, ZMAT5, ITGB1, ACOT11, MT1B, TOB2, PPHLN1, MTO1, OSTM1, APMAP, TMEM209, UHMK1, TM7SF2, FNDC3B, DUSP22, SFRP2, IQGAP2, IGIP, MRPS7, CLIC4, RPL3, C7, RBP7, ARB2A, EYA4,
NDC80, ICA1, RPL13A, DYRK2, DAPK3, TMT1A, PPWD1, NES, DPM2, DPP7, LYZL4, DESI1, TMEM47, CPZ, MFN2, AKAP9, RPL7A, TRIM48, TRIP12, ASS1, MDN1, TNC, IFIT2, ERBIN, KHK,
TLE5, COL14A1, REEP3, PITPNB, UACA, TIPRL, BIRC2, NIPBL, GADD45A, PSME4, ITGAV, DTNB, ESRP1, SWAP70, EEF1E1, PPP1R1B, NENF, SURF1, NDUFB4, FRG1BP, ZC2HC1A, FOXC1, PLEKHG5, PDLIM5, ASCC3,
SDC2, GAREM1, OGA, NBPF20, SLCO2A1, PHF10, ECH1, SLC35F2, ASPN, PHB1, MYO9A, VN1R3, GALK2, VCL, OXA1L, YPEL5, ITGB5, RRN3, EIF2S2, H4C3, SLC12A6, CLEC11A, STEAP4, SNAPC5, SBSPON,
LYRM7, ABRACL, OGDH, USP34, LBH, R3HCC1L, TDP2, PODN, EIF4G2, ZC3H15, VWA5A, OCLN, MARVELD1, ZNF273, TRIM38, ZGPAT, UGCG, KPNA2, TMEM87A, RSRC1, PLXNA2, OSBPL8, CLDN8, PKP1, STAT2,
CHMP4C, PIK3CA, LRRC75B, SERPINI1, CWF19L2, RTTN, TK1, SVEP1, LAMB2, RPS2P4, SERPINH1, SLC15A2, CFI, HTRA1, ZNF33A, FGF9, SYTL2, ANXA11, LEF1, GDE1, NUP35, OSCP1, SETD2, NCKAP1, EEF1A1,
COL3A1, SIPA1L2, CYBRD1, C15orf40, SESTD1, PLTP, B3GALT6, KRT6B, SOD3, LRRC17, CLPSL1, RBM34, PRPF18, SEC24D, ENAH, NEMP1, MAP4K3, LDHA, COQ5, PPP1R12A, PHF20L1, MAP1B, TAGLN, HEPH, RABEP1,
ETNK2, MGLL, CBS, FOXO1, MST1R, MSN, SDHAF4, ABCC5, AFF2, DDX6, TWF1, MED4, NT5C3A, SIRPB1, COL6A1, LASP1, MS4A6A, CPM, RPS2, ITPRIP, HELQ, NBPF11, GSN, P3H3, MICU2,
HSPB8, GOLGA4, RCN1, CDKN1C, BRK1, DAAM1, HEATR5B, SPDL1, RAF1, POLR1D, COL1A2, RANBP9, EVA1B, PAG1, LOX, LTN1, DDX17, ERO1A, OR4C2P, CPNE3, AGK, MNAT1, SLC39A6, UTP18, RGS16,
GREM1, NDUFB1, STX10, CDYL, E2F3, CENPC, UQCRC2, SLC35F5, ZNF532, PSCA, UNC5B, BOLA2, TIA1, ACTG2, NDRG1, PNP, PROSER2, SLC49A3, SKAP2, ABCA5, CPAP, CRIPT, HYI, TPRG1, CELSR1,
HIGD1A, NECTIN1, GPR183, OPTN, KRT16, XPO1, PPP1R7, AKAP13, TMEM59, EHBP1L1, SKIC3, DNM3, BORCS6, GLG1, RMND5B, TCTA, DKK1, DAB2, SRM, SCGB2A1, CNN2, MPI, LEPR, BICD2, PLS3,
GTF3C1, CTSK, IGFBP7, TMEM167A, ARMC1, PDP1, SEC24C, C1orf198, PLIN3, PMVK, SLC2A3, MICU1, UBE2E1, MLF1, GAA, DNAAF4, AKAP11, POSTN, COX14, RAB23, ATP8B1, PDLIM2, EDARADD, TUSC3, JAGN1,
DDX49, MBNL2, SLC25A37, ABCG1, CYB5R1, FCGR1BP, ORM2, ARL5B, VPS54, C1GALT1, PRRG4, FABP6, KIF23, INHBA, MTUS1, ENO2, KRT12, DSTN, FNDC1, DCAF15, TSC22D1, SIRAL1, VWA3B, MBNL1, MAPKAP1,
PGP, SRPX2, CD200, MYH10, NXF1, RRBP1, EPB41L2, IL6, TMEM204, TMEM64, TMEM106C, AOPEP, OSBPL10, CNIH4, RBM7, SIGLEC1, TBC1D1, TRMT1, RPS15, YTHDC1, TATDN1, PNKP, IFRD1, CCNE2, ADAM9,
WDR59, ESCO1, UBE2M, MYLK, ZCCHC7, PFKP, BIRC6, SLC40A1, CRYBB2P1, F11R, DNAJC19, ZNF318, HNRNPU, GNPTG, ARSA, PMEPA1, HEATR3, FBLN2, POLK, CD59, CCN5, AXL, TNFAIP6, CCDC186, TPSAB1,
ZFAND1, TKT, PAPSS2, CLSTN1, DHPS, KIF9, MYSM1, TPM1, AGAP10P, ITGA11, RDX, ENO1, CFB, TRPM7, SART3, SMIM11, CDK2AP1, EHF, MMACHC, SHPRH, COX6B1, ACOT9, SCP2, ASNS, HKDC1,
CCDC14, EFEMP1, P2RX5, LRFN3, NSMCE1, GNA11, MRPL32, WIPI2, MRPL48, ANAPC16, TCF7L1, EPCAM, TRAF7, RAC1, RHPN2, ESD, ASTN2, ROPN1B, IPPK, SIGMAR1, PIGM, LSM3, KRT86, MSH5, RHBDD2,
OSR2, TFAP2B, WDR12, POP5, TSPAN13, MYH9, SRP9, GNG11, ADIRF, MYLIP, H2BC21, PXMP2, DNAJC3, AGPAT2, S100A8, ARHGAP1, DOK5, PIKFYVE, PSMA2, GMPS, PKD2, MSH6, SERPINB1, CFAP298, MELK,
PMS1, FILIP1L, AHRR, RSAD2, CES1, INTS11, FUBP1, ROGDI, SIL1, TLE4, KIDINS220, USE1, ATG5, INHBB, ZNF587, CARD6, GNL3, NCOR2, RAB20, CDRT15P3, MGST3, DPT, NRN1, PTBP3, USP11,
RPF2, RNASEH2C, UBE2V2, ZBTB43, KANK1, RNPEP, CMAHP, PRR5, STXBP1, PAM, FBXL5, ZNF638, ATP5F1EP2, STUB1, PCDHB9, SCHIP1, NFRKB, ITGA2, CAPN13, VTCN1, FARSB, ITGA6, PHF20, KRT18, NDUFA5,
PAF1, PDE7A, PXDN, S100A11, SSR3, ZNF664, ZSCAN18, TKFC, ZNF800, PTGES, SRSF11, ARL6IP1, LRPPRC, TOM1L2, DNAJC25, ROCK2, NRIP3, OLFML3, NIPSNAP3A, BTF3, UPF2, ACKR3, ZBTB8OSP1, MFSD2A, CCDC88A,
RGPD1, CD99, ZNF84, CRIM1, CHN1, OR9I1, SNU13, MITD1, CAPN7, NUP42, ARRDC3, PDCD10, FXYD6, MYO1D, S100A7, CMTM8, SMYD2, LCN2, GGTLC2, CDK7, STAB1, OGN, ZMAT3, MAB21L4, BCCIP,
HMGB1, MXD4, NEK7, SH3BP4, GHR, POLR2B, HAPLN1, PARD3, TMF1, DALRD3, RPL22, REEP5, CENPA, H19, RGS3, LIG4, MAGED1, NLGN2, COL10A1, TMEM37, NCAPG2, IGF2R, CCDC92, GPR180, AGAP5,
RCN3, AHCTF1, TARDBP, CLDN23, PRIM1, YTHDF3, LUM, DHX30, MXRA5, ZFC3H1, RPL35, ECM2, CACNA1F, ELF1, CA12, PIK3R1, C19orf33, FABP5, TGFB3, ELF3, TSPAN4, TMEM263, CEBPZ, PGM1, ACTR2,
ABHD3, KLC3, BCAS3, SS18L1, ARMCX6, ACOX2, SNHG29, BACH1, MSRB2, OIP5, FOXA2, ZCCHC10, PNISR, LMNA, MMP10, VGLL1, RPL26, UTP6, ASMT, CHID1, RFX1, SPRY1, UPF3B, BICDL2, SET,
PPIAP7, GNAI2, TNRC6C, LYPD6, SNRPG, RALBP1, DNM1, POLR2I, GBE1, GBA1, P4HTM, CYTH2, STAG1, RAB29, KRT7, SYNC, DHRS3, CERCAM, SALL2, ZBED4, ANOS1, H4C2, EMILIN1, SFN, ATP5IF1,
TMEM69, COL9A3, MRPS9, DEPDC1, GUSBP1, TMEM107, SNAI2, NCK2, REEP6, LONP2, CCDC80, ACAT1, SCAF11, NUP153, RGS10, CWC15, DUSP15, TOX3, USP24, CFH, ITGB3BP, VPS36, FNBP1, CCDC82, STARD4,
COQ3, PDLIM3, EXOSC8, HJURP, TCERG1, KLF2, GIPC1, BMPR1B, SLC25A19, RHOBTB3, CBR1, C2orf76, MICAL3, CRIPAK, THY1, C4orf33, RPS6KA5, FAM8A1, PIGK, CTNNAL1, FABP4, SIGLEC16, TUBB6, GPATCH2, SUZ12,
AMIGO2, TMPRSS3, NUDT5, RPL27, NBPF1, DIAPH3, ISYNA1, HNRNPLL, SCRN1, TGDS, MON2, BOK, KIT, LTBP2, YWHAG, DOP1A, SUMO1, BRCA2, KAT8, CHMP5, SETD5, NEIL2, LY6K, MYO19, COX10,
DDX18, GPI, ABCC13, GPAT2, TRIM22, GAPVD1, DARS1, NDUFS1, NRP2, SERP2, RLF, DICER1, NME2, ORAI1, RPL37AP8, ZBTB21, SLC29A3, MOXD1, RPL19, ITGBL1, ITPR3, ABHD12, TRAF4, S100A6, FRRS1,
YPEL3, PADI2, GFER, ATP6V1B1, HCFC1R1, PEX5, IGHG1, RBM39, COL11A1, IFT74, ACBD5, COQ8B, CLIC6, CBX1, SS18L2, ZNF451, MVB12A, WNT5B, ACTB, FOXP1, PRSS16, MAST2, PSMC5, SFSWAP, QKI,
ST6GALNAC2, PPT1, AMT, BCL9L, MYO5B, POTEC, PDGFRA, CDC42BPA, GOPC, COX7B2, MTPN, DOCK10, LAIR1, ANKRD10, UGGT2, SLC38A2, GTF3C3, MT1E, FGFR1OP2, KIF2A, EML4, CWC27, BAZ2B, FAM76B, CDC42,
CCP110, RBX1, RPL12, PNKD, DYNC2I2, KLB, OLFML2A, AVPI1, LAMP5, ERCC6L2-AS1, ACTN1, RPS14, WWC3, NCAPD3, CLASP1, CAMLG, KCNK1, PDZK1, ST6GAL2, OR14A16, SRP54, NPTN, TASOR, TOMM70, PCOLCE,
CDH1, POMP, ZBED5, AHI1, CXCL14, UROS, CLDN3, KRT8, SMIM5, PCNT, VPS35, FSTL1, MYL12B, NME4, TACO1, PDZRN3, MSR1, NOPCHAP1, SAP30, MUC20, CCNC, ADK, COMMD8, ENTPD1, HACD1,
ATRIP, GMDS, BABAM1, RTN3, NF1, VEGFA, WHRN, HERC6, TFB2M, DNAAF19, DDA1, VASN, RAB3D, ERBB2, MCM4, NKTR, IMPA1, SRI, MPC1, EIF2S2P4, NDUFB10, RIMKLB, PHKA1, ARHGAP20, RB1CC1,
NOTCH4, LPP, TNNT1, DGCR8, GPR160, MINDY2, RBM6, TCF19, TRA2A, RPS15A, PLEC, CMC1, CHMP3, METTL18, HES4, WDR75, NME3, RIGI, MFGE8, ZBTB8OSP2, KRT5, PARP10, STX17, GALC, TFPI,
PLD4, SOX12, ALOX15B, KRT6A, EDF1, CLDND1, IL34, TRPM4, SPAG16, B3GNT2, BRD3, CASD1, DHX58, MIMS1, IRF7, GCAT, FXR1, BST2, SEM1, PRRG2, IL12RB2, TRIOBP, ATF7IP2, KCTD1, EDN1,
ANAPC2, HECTD1, NBEAL1, MPHOSPH10, LINGO1, AR, IFI27, DDX39A, AADAT, TPBG, USP1, TPM2, MXRA8, CHKB, ATP13A2, ATP5F1E, TNXB, NDUFA8, YTHDF1, ACOT13, CA9, PSMD8, DMKN, CCT8, DCLRE1C,
ABCE1, SDSL, SLC35G2, PLXDC2, CEBPG, RIOK1, GTPBP1, PLK2, SRSF5, MAPK13, PSIP1, COG6, KIF21B, MINDY4, SRP72, COLEC12, MEST, NEXN, ODR4, ABCC11, HAUS6, OBSL1, PRKD3, SP110, GSTT1,
ASF1B, ZNF652, MRGPRF, BSG, PINK1, EIF2B3, EAPP, SPINT2, MMUT, NDUFB7, PFDN6, FAAH, HERC2P9, TRAPPC5, NFAT5, CXCL12, TMED2, LDAF1, SERTAD3, PPM1A, PARVA, CAPN2, BCAP29, TPTE2, RBM26,
PIH1D1, ACLY, ADSS2, GALNT1, HERC4, NUPR1, EBPL, ETS1, C1orf122, C1QTNF6, ZNF292, ITSN1, JUND, RPL26L1, TECR, GMNN, TSPAN5, AMER3, HMOX2, GLYATL2, PPDPF, TLR5, WAC, GPER1, ITM2A,
RAB25, FRAT1, COL15A1, GNL2, UBLCP1, MTIF3, VAMP5, HOXB2, RARRES2, ELOVL1, CTHRC1, SLC25A33, PGGHG, SLK, SLC25A4, SEC61G, THBD, PTPN2, SOX8, ATAD1, ANXA9, GABRE, OAZ2, BHLHE40, MYCBP2,
SERPINE2, IMPDH2, NNMT, CLIP1, EIF5B, MTHFD1L, TAF1C, LTF, ZFHX3, GALNT10, LAMC1, ELOB, TBCE, APOD, COMP, ZBTB11, CNN3, ACP1, SLC38A1, EPAS1, GOLGA8DP, RSRC2, SERBP1, FHL1, KAT2A,
NECAB3, DAG1, DDX55, CASP6, PATJ, ST3GAL6, CBLB, KIFC1, TRNT1, LTBP1, CCL28, ZNF875, C5orf46, KDM6A, OS9, PAICS, PLA2G2A, AQP3, ASNSD1, ZNF280D, SEC24A, ADAMTS3, MT2A, GSTA1, COMMD2,
DBP, COPRS, P4HA1, NAP1L1, THAP4, ESYT2, KDM2B, GATAD1, KDM4B, CCDC85B, COBL, PPIAP26, SERPINB5, COLGALT1, SF3B1, KRT6C, COG3, AFG3L2, PPM1F, HEXIM2, MSLN, CLN3, TRAM1L1, SLC30A1, UBXN4,
GADD45GIP1, SHLD2P1, CITED2, HP1BP3, RXRA, SGCE, PRPF6, BPTF, TBP, FSCN1, PTGFRN, TFCP2L1, TRIM29, RPP40, AQP5, CCN1, MYL11, PEG10, ANXA3, HMGB1P14, ZDHHC22, CTSF, GTF2IRD2B, KRT15, CSAD,
LYRM2, EIF1B, HNRNPH1, MFAP2, MT1A, PFDN4, PCDH19, SDHD, EAF2, CD47, LINC00207, ZFYVE16, ECM1, NRIP1, SUGT1, TRPS1, GAD1, PDPK1, RPE, SUMF1, PTGES2, YES1, CHTOP, CD151, PHF11,
EDN2, DOCK7, KYAT3, NRBF2, MGMT, UGDH, CEP57, SECISBP2L, SMARCC2, ARID1B, AGTRAP, RUNDC1, ACTN4, RPL24, SYS1, LMO4, RNF207, UNC45A, PHYH, SULF1, ASAP2, DSE, KRT14, ESM1, SLC27A1,
ARHGAP18, KIAA1143, PKP2, ARTN, LPIN1, FBN1, PDXK, ZCCHC9, ZNF12, RPSA2, DMTF1, FAM111A, PTPRR, IFIT1, NOP58, WTIP, TMSB10, IVD, EVI2A, CTDSPL, MRPL30, PPIC, MRC2, LSM4, RPL13AP25,
KDM5B, CD36, KCNK6, DNASE1, SARNP, PTEN, APTX, FLYWCH2, CAPN1, JMJD4, SLC35A1, IDUA, TRMT13, MTIF2, SLC2A5, TGFB1, SEMA3C, GPR34, MSRB1, PEX2, SPAG5, BLVRB, OGT, LMCD1, ARHGEF6,
HOXC10, CEP290, CLK1, COX7C, MMP3, DYNC1LI2, TASOR2, TMEM256, GRB10, NDUFA13, CDC16, PTX3, GRTP1, CCT8L2, COPZ2, DBI, SPR, LOXL1, CCT4, MLPH, FOS, AHNAK2, SKIL, PELO, MRPL45,
CCNL2, PGM2L1, CREM, PARP4, ODF2L, GPC3, GTF2H1, LARP4, SERPING1, MDC1, ATG101, TTLL6, DHRS7, ZNF355P, TLE3, NCOR1, DNAJC22, PSMD3, PYCARD, ALDOA, GUCY2D, S100A10, PTER, ZFAS1, ICMT,
FUS, ANTXR1, PTPN12, TTC14, AZIN2, LSM14A, ANKRD17, DST, FNBP4, RAB32, IFI35, SFRP1, TMEM168, COQ8A, CD93, GPT2, RARA, SOCS2, COX6A1, KCNK3, SPART, LIMA1, DDR2, ZNF558, HOMER3,
SLC9D1, MAEA, CCDC34, WDR1, SLC35B1, CP, ARPC2, ATP11B, TMBIM1, FKBP1B, GALNT6, IGFBP2, DCUN1D4, WDR4, SEMA4G, FBXL18, RMND1, RPS17, NPDC1, DNAL4, MAP4, CUEDC1, LPAR6, IMPA2, EDNRA,
MET, PTGIS, CHURC1, WFDC1, DHRS7B, CCDC40, ARL6IP4, NHSL3, ARHGAP21, DHX40, ESR1, GRM2, KDM2A, ZNF469, PRCP, BTBD3, KLK11, IFT80, MFAP5, FLOT1, GJB2, KRCC1, KCNE4, ITPKB, FERMT2,
TM4SF4, RGP1, PLCB4, IL1R1, MS4A7, MTHFR, GASK1B, POLR2E, WBP1, SLC44A2, SREBF1, TXN, SYNGR1, RNF168, ASRGL1, RDH10, HLA-DQA1, CAVIN3, ZNF121, ATF3, IL11RA, PRG4, FHL2, NMB, LRRFIP2,
STK38, GPX3, TMEM9, ELOVL7, ATIC, ATF7, TRIP6, TTC7A, OAT, ATL2, SPP1, LXN, LRRFIP1, NBPF3, LRIG3, UQCRFS1, LGR4, MRRF, ALDH5A1, DNALI1, NBL1, CD81, EFHD1, ARHGAP25, SGO2,
UPF3A, HMGB1P1, ZNF521, ABHD8, PDZK1IP1, MAP3K12, UBE2L3, SRSF3, SLC43A3, RGPD6, SLC37A3, UGP2, AP3B1, H1-0, MYO1B, RPL29P2, SULT1C2, KHDC4, UBL5, A2M, CTSV, GRIA2, NSUN3, PBX1, LGR6,
SLC35G6, FKBP9, RB1, CALB2, CDCA8, RABGGTB, DUSP12, ECHS1, CDIP1, TC2N, MB, RBPMS, GRP, CRIP1, SERTAD4, FANCL, ALDOC, NFIC, FCGRT, HNRNPDL, PMP22, SLC15A3, SLC39A13, CD55, EIF2D,
WRNIP1, RRAS2, RPL18A, MALL, SMARCA1, GLB1L, KGD4, SACS, RPL7L1P11, COX7B, TAX1BP1, SSTR1, KIF21A, DNAJB2, DDX5, PNMA8A, MAP4K4, RBM47, MEGF9, RCC2, RND3, ZNF581, RGS1, RNU1-14P, TAF9B,
MS4A4A, CD2AP, SSBP1, SASH1, H1-3, RPL23P2, HSPA2, TUFT1, GUSB, RHOA, RPL22L1, CCN2, RER1, WLS, TXNDC9, GPR157, HLTF, NEMF, GUK1, CSGALNACT2, B2M, SCGB2A2, MAP3K4, CCDC47, ARHGEF7,
TPR, ABCF1, CILP2, GCC2, FLNB, HNMT, BCL2L13, CCDC90B, SELENBP1, NDUFS5, RAPGEF2, CFAP276, ITLN1, MAST4, KATNBL1, MARK2, GRHPR, XAF1, DPY19L2P2, KCNJ5, MCEE, ARHGEF19, PSPC1, OSR1, TNFAIP1,
PDGFC, TMBIM4, ANKRD36, PHACTR2, IER3IP1, ASL, PHPT1, DCAF7, SLC35B3, LDLRAD4, SLC66A3, SIRAL2, DIAPH2, FKBP7, STOM, FGF13, ANKIB1, PGLS, LSR, SETD7, ZNF721, SLC39A11, PCLAF, COL5A1, CTAGE6,
MPND, CHD3, FAT1, CCDC124, R3HDM1, GABBR1, TBC1D9B, PGAP6, EFEMP2, VPS50, HDAC11, GLT8D2, TP53TG1, FRMD4A, MFAP3L, CMTM3, TMEM184B, DLX4, ADORA2A-AS1, TRAF3IP3, SERF2, PIF1, RPL7L1, TENT4A, OR1G1,
CPAMD8, TMOD3, SMOC2, ADCY8, SVIL, CAMTA2, MRPS31, COL6A2, SPTB, PDLIM1, GOSR1, DYNLT3, PIM1, CTBP2, MYCL, RAI2, GNPTAB, TAF1D, IVNS1ABP, LANCL1, EIF3D, SYTL4, PACC1, MAL, HILPDA,
PDE9A, SH2D3A, RPL4, TMEM184C, MBOAT7, CDK8, TCTN1, PRR15, MARCKS, F2R, PCMTD1, VPS26A, PPIP5K2, PCTP, DBF4, FXYD5, TPRKB, KLHL7, CORO7, TPRG1L, ARHGAP32, SUMF2, RHO, NELFE, PBDC1,
CERS5, AHNAK, PCGF2, RBP4, PON2, UBA52, KNSTRN, FLI1, EPHA5, TJP3, SCARB1, HSD17B1, PSMD5, CROCC, SPTSSA, ZNG1B, VCAN, BMERB1, ACTA2, OSBPL9, PRKAG2, MYG1, KALRN, FAM161A, PRP4K,
BEND5, RBM12, KNL1, TFF1, TRIO, ORMDL1, EGLN3, CEBPD, PATZ1, TSLIG3A, MRPL33, CEP20, MVP, RHOU, CAPRIN2, AZGP1, CCL2, CD58, RPS17P2, SLC4A11, SCOC, CAMKK2, NPHP3, TGFB1I1, ABHD11,
ID3, KRT10, ANKRD36B, ZNF235, NSRP1, SPON1, IGFBP5, ATF1, USP15, TCF4, RPL31, HSD17B8, SLC7A11, RARS2, CLINT1, PLAU, RPS27A, CARMIL1, PIGF, PLEKHG1, RASA2, ACSL3, BOC, PTPRF, KLK5,
PRKCZ, PLP2, ZNF140, COL1A1, SMPD1, CCDC183, TOB1, FBLIM1, GPR37, TBC1D8B, TMEM125, LARP1, CLDN4, MYL12A, TIMP1, RCAN1, SC5D, TMEM205, MAP3K7, TNFSF11, ORM1, VLDLR, CCDC102B, TBCA, LCLAT1,
ANKRD30A, SPTAN1, ADAM12, CROT, RNF6, AAMP, ANXA2P1, HAGHL, LRRC37B, C9orf72, PCID2, NID2, ARID4A, SLC36A4, SEC22C, ISG15, ANXA6, EIF3M, VAT1, MRS2, H2AZ2, NDUFS4, ZFP57, EHBP1, GPSM2,
CHMP2A, GOLIM4, MED29, ANKRD30BP1, PAK1IP1, ATP6V1G1, ZNF146, SACK1A, RIC1, ANKRD28, CLSTN2, PKDCC, FBXO32, CILP, FN1, JPT2, IFI44L, GGCT, MYADM, POLH, MBIP, COPS5, HECA, ZNHIT3, CNIH1,
PRAF2, AGAP14P, AHSA2P, RIBC1, SUMO2, VGF, CITED4, FBXO11, USP53, TMEM126B, CENPK, EDEM1, AKR7A2, POMZP3, HMOX1, OTUD4, DUSP14, CD82, KRT10-AS1, KRT19, SCPEP1, CPE, OVOL2, ENSA, KIAA1217,
GPRC5A, KLHL22, TET1, CLDN12, REV3L, MZT2B, RNASET2, ACOT2, KLK4, NOL4L, CCT2, DCN, TPGS2, GALNT7, PAX6, USP8, FNDC3A, WFS1, HMCN1, PFN2, SNRNP27, JUP, P3H1, CCDC3, ULK4,
RBM33, PLPP2, NDUFAF3, ACADSB, FXYD1, F13A1, H1-1, HNRNPF, GPANK1, NETO2, AIRIM, RASL11B, SNAPC3, CBX3, TIMM17B, GPX4, H2AC8, PIGS, NCKAP5L, WNK1, NTAQ1, FBLN1, DIAPH1, CYB5R3, CAT,
COMMD6, NCR1, MAGED2, PABPC4, PIK3R2, FAM50B, SRPX, RBMS1, COPS2, ARID4B, ARL4C, SURF2, VMP1, CRABP1, ANGPTL4, NT5E, PRKCD, TYMSOS, RACK1, HAUS8, INPP4A, PLOD1, NPRL3, MCFD2, MT1G,
SMIM14, NDN, CCNL1, CHAF1B, C4A, PPP1R9B, DESI2, HACL2, SUPT6H, LRP11, LYNX1, OLFML2B, CRAT, SEPTIN2, TOMM20, PNPT1, SEPTIN6, SRRM1, TMEM126A, EIF2AK2, NDUFAF7, REG1B, PDCD6IP, PRKAR1A, UHRF2,
LOXL2, TSHZ3, PIK3R3, HEXIM1, LGALS1, COX7A1, SLC12A4, ZNF440, DEK, PATL1, SEC16A, C1QTNF3, MRPL43, SVBP, SEMA3G, VSIG4, BSPRY, IGF2, CHKA, LUC7L3, PLPP4, PEBP1, MINDY1, RXYLT1, MYNN,
ZNF559, DHTKD1, MED1, CNN1, WASHC4, AEBP1, DOK1, IGF1R, NSA2, SCRG1, GPCPD1, MEAF6, TRIM2, ACAP2, RIN2, MAP2, CWC22, YIF1B, COX7A2, SSR1, TRO, NPC1, PHF3, PER2, KRR1,
ID2, DNAJB6, TBCB, TRIM27, VPS28, DACT1, ATP1A1, GAS1, DDIT3, NCAPG, TBC1D15, LAMB1, RFXANK, DIO1, RABL6, METRN, CLTC, MYOF, SERPINE1, MACF1, DOCK11, ITGA5, MFSD1, MIPEP, CRYAB,
FAM111B, THBS3, HIBADH, DSP, MKLN1, FKBP10, GSTA2, NUS1, RAP2B, NANOS1, MT1X, IARS2, CAMK2N1, SLC37A4, RORC, ZNF83, G2E3, C18orf32, NDUFA10, UBA6, ENC1, CARS2, SNX14, KCNN4, GPNMB,
SLC33A1, PCNP, LHPP, CD248, SDC1, ADIPOR1, RAP1B, NVL, PLK1, ADGRG1, NTHL1, SCAND2P, STK11, CST7, CCNT2, CIRBP, PRRX1, MARCHF7, ABI3BP, IBTK, GAS5, CCDC8, ZNF611, MORC3, FZD1,
CENPQ, ZNF503, GSTO2, ACSM1, MTF2, TJP1, GTPBP10, SENP7, PNPLA4, SLC30A8, SERPINF1, MRPL47, TMEM135
